# optic cup inner layer

Organism: Mus musculus
Source: Alliance of Genome Resources curated wild-type expression
Aspect: anatomical structure

Genes expressed here (54):
- Adgrv1 (adhesion G protein-coupled receptor V1): (TS17, RNA in situ) PMID:11606593
- Afdn (afadin, adherens junction formation factor): (TS17, immunohistochemistry) PMID:10704870
- Aldh1a1 (aldehyde dehydrogenase family 1, subfamily A1): (TS16, immunohistochemistry) PMID:8393814
- Amelx (amelogenin, X-linked): (TS17, immunohistochemistry) PMID:19097165
- Bhlhe41 (basic helix-loop-helix family, member e41): (TS17, RNA in situ) PMID:12175508
- Bmp4 (bone morphogenetic protein 4): (TS17, RNA in situ) PMID:19576202
- Bmpr1b (bone morphogenetic protein receptor, type 1B): (TS15, RNA in situ) PMID:7750489
- Cdh2 (cadherin 2): (TS17, RNA in situ) PMID:12126948
- Cdkn1c (cyclin dependent kinase inhibitor 1C): (TS17, RNA in situ) PMID:10446277
- Cyp1b1 (cytochrome P450, family 1, subfamily b, polypeptide 1): (TS17, RNA in situ) PMID:19576202
- Eftud2 (elongation factor Tu GTP binding domain containing 2): (TS17, RNA in situ) PMID:31276534
- Fgf15 (fibroblast growth factor 15): (TS16, RNA in situ) PMID:9310317; (TS17, RNA in situ) PMID:9310317; 1 more
- Fgf9 (fibroblast growth factor 9): (TS16, RNA in situ) PMID:11748141
- Flrt2 (fibronectin leucine rich transmembrane protein 2): (TS17, RNA in situ) PMID:19635589
- Flrt3 (fibronectin leucine rich transmembrane protein 3): (TS17, RNA in situ) PMID:19635589
- Fscn1 (fascin actin-bundling protein 1): (TS17, RNA in situ) PMID:15465486
- Fzd5 (frizzled class receptor 5): (TS15, RNA in situ) PMID:18489003
- Gdf11 (growth differentiation factor 11): (TS17, RNA in situ) PMID:10072786
- Gja1 (gap junction protein, alpha 1): (TS15, immunohistochemistry) PMID:18946008; (TS17, immunohistochemistry) PMID:1315676; 1 more
- Gpc4 (glypican 4): (TS16, RNA in situ) PMID:15830372
- Gtf2ird1 (general transcription factor II I repeat domain-containing 1): (TS17, immunohistochemistry) PMID:12971990
- Hexim1 (hexamethylene bis-acetamide inducible 1): (TS17, RNA in situ) PMID:15172687
- Id1 (inhibitor of DNA binding 1, HLH protein): (TS17, RNA in situ) PMID:8989524
- Id2 (inhibitor of DNA binding 2): (TS17, RNA in situ) PMID:8989524
- Id3 (inhibitor of DNA binding 3): (TS17, RNA in situ) PMID:8989524
- Id4 (inhibitor of DNA binding 4): (TS17, RNA in situ) PMID:8989524
- Lrrk1 (leucine-rich repeat kinase 1): (TS16, RNA in situ) PMID:23675505
- Mab21l2 (mab-21-like 2): (TS16, RNA in situ) PMID:10495284
- Msx2 (msh homeobox 2): (TS15, RNA in situ) PMID:1682128; (TS17, RNA in situ) PMID:1682128
- Mtus1 (mitochondrial tumor suppressor 1): (TS15, immunohistochemistry) PMID:24288149; (TS17, immunohistochemistry) PMID:24288149; 1 more
- Nck1 (non-catalytic region of tyrosine kinase adaptor protein 1): (TS17, knock-in reporter) PMID:12808099
- Nck2 (non-catalytic region of tyrosine kinase adaptor protein 2): (TS17, knock-in reporter) PMID:12808099
- Necab2 (N-terminal EF-hand calcium binding protein 2): (TS17, immunohistochemistry) PMID:11641222; (TS17, RNA in situ) PMID:11641222
- Nedd9 (neural precursor cell expressed, developmentally down-regulated gene 9): (TS17, immunohistochemistry) PMID:18282814; (TS17, RNA in situ) PMID:18282814
- Neurod1 (neurogenic differentiation 1): (TS17, RNA in situ) PMID:7754368
- Palm (paralemmin): (TS17, immunohistochemistry) PMID:15969763
- Pax2 (paired box 2): (TS15, immunohistochemistry) PMID:18489003
- Pax6 (paired box 6): (TS17, immunohistochemistry) PMID:10704870; (TS17, RNA in situ) PMID:1687460; 2 more
- Plat (plasminogen activator, tissue): (TS17, immunohistochemistry) PMID:15978259
- Rax (retina and anterior neural fold homeobox): (TS17, RNA in situ) PMID:11748141
- Rdh10 (retinol dehydrogenase 10 (all-trans)): (TS17, RNA in situ) PMID:18399539
- Sfrp2 (secreted frizzled-related protein 2): (TS17, RNA in situ) PMID:9739103
- Six3 (sine oculis-related homeobox 3): (TS15, RNA in situ) PMID:10473118
- Six6 (sine oculis-related homeobox 6): (TS15, RNA in situ) PMID:10473118; (TS17, RNA in situ) PMID:10381579; 1 more
- Smad9 (SMAD family member 9): (TS17, knock-in reporter) PMID:16765933
- Snx3 (sorting nexin 3): (TS17, RNA in situ) PMID:20817026
- Sox2 (SRY (sex determining region Y)-box 2): (TS17, immunohistochemistry) PMID:18282814
- Spred2 (sprouty-related EVH1 domain containing 2): (TS17, knock-in reporter) PMID:20882678
- Tbx20 (T-box 20): (TS17, RNA in situ) PMID:10940636; (TS15, RNA in situ) PMID:10940636
- Usp9x (ubiquitin specific peptidase 9, X chromosome): (TS17, immunohistochemistry) PMID:10704870
- Vax2 (ventral anterior homeobox 2): (TS17, RNA in situ) PMID:10421837
- Vsx2 (visual system homeobox 2): (TS17, RNA in situ) PMID:18489003
- Wfdc1 (WAP four-disulfide core domain 1): (TS17, RNA in situ) PMID:39947419
- Wnt2b (wingless-type MMTV integration siteWNT): (TS16, RNA in situ) PMID:9545553

Identifier: EMAPA:16675
Parent terms: part of optic cup
